Gene list: PMC10076348-41467 2023 37339 MOESM7 ESM.xlsx-HL-only SS Up-Gene
Species: Homo sapiens
Database: Enrichr library Rummagene signatures
Study: PMC10076348
Set type: gene sets mined from supplementary tables of open-access papers
Resource: https://rummagene.com/

Labelled up (458):
AAMDC, ABCA1, ABCB6, ABHD4, ACAA1, ACHE, ACP2, ADAM9, ADCY2, ADGRG1, AFF3, AGTRAP, AHNAK2, AK5, AKAP6, ALDH4A1, ALKAL2, AMDHD2, AMFR, ANAPC11, ANXA5, AP5Z1, APC, APCDD1, APP,
ARHGDIA, ARHGEF10L, ARL8A, ASAH1, ATP1B1, ATP5F1E, ATP5F1EP2, ATP5ME, ATP6AP1, ATP6V0E1, ATP6V1G1, ATXN1, B3GALNT1, B4GALT7, BAALC, BCAP31, BCL6, BEX1, BEX2, BEX3, BLOC1S2, BLVRA, BLVRB, BRI3, BTBD9,
BTG2, C1R, CACHD1, CACNA2D1, CALB1, CALB2, CALM1, CAPNS1, CBLB, CCPG1, CD47, CD63, CDC50A, CDH11, CDO1, CEP170B, CHGB, CHMP4B, CHMP4BP1, CHPF, CHST14, CISD2, CLTC, CNTN2, COL18A1,
COL4A1, COMMD9, COX5B, COX6A1, COX6C, CPE, CRELD2, CRK, CRTAC1, CRYBA2, CRYL1, CST3, CTDSP1, CTNS, CTSC, CXXC5, CYB5D2, CYB5R1, CYSTM1, DACH1, DAG1, DBI, DCLK1, DDT, DDTL,
DGKI, DIO3, DISP2, DKK3, DNAJB1, DNAJC6, DOCK10, DOK5, DRC1, DRC4, DTNBP1, EFHD2, EGR1, EI24, EMC2, ENDOD1, EPDR1, EPHX1, ERP29, FABP7, FAM120A, FAM187A, FBXO2, FEZ2, FHL1,
FLNA, FLNB, FOXS1, FRMD3, FRMD4A, FTH1, GABARAPL1, GABARAPL3, GALC, GAREM1, GAS2L1, GATM, GDI1, GGCT, GLB1, GLG1, GNAL, GNG2, GNPDA1, GPAT4, GPC4, GPM6B, GPR137B, GPT2, GRHPR,
GRIA1, GRID1, GRN, GSTK1, GUK1, HABP4, HDAC7, HEG1, HEXB, HK1, HM13, HPS1, HRAS, HS1BP3, HSBP1, HSBP1L1, HSP90AA1, HSP90AA4P, HSPA12A, HSPA8, ID2, IFI27, IFI27L1, IFI27L2, IFI35,
INPP1, IQSEC2, ITGA4, ITGA7, ITGA9, ITGB1, ITM2B, KITLG, KLHL22, KLHL25, LAMC1, LAMP1, LAMTOR1, LAPTM4A, LASP1, LDLRAD4, LEPR, LGALS3BP, LHFPL2, LHFPL6, LIFR, LIMCH1, LIPA, LNPK, LOX,
LPAR1, LRIG1, LRP2, LRRN3, MAB21L1, MAP1LC3B, MAP1LC3B2, MAP6D1, MAPK8IP1, MBP, MCHR1, MCRIP1, MDFI, METRNL, MFGE8, MFHAS1, MFRP, MGAT4B, MICOS10-NBL1, MICOS13, MLF1, MMP15, MOSPD1, MPP1, MRPL27,
MRPL43, MSRB1, MT1X, MT2A, MTCL1, MTMR11, NAA10, NAGA, NAXE, NBL1, NCALD, NCS1, NDFIP1, NDRG1, NDUFA13, NDUFAF8, NDUFB2, NDUFS2, NEFL, NELL1, NENF, NFIA, NFIB, NFIC, NHERF1,
NID1, NPC2, NPTN, NTRK2, OCIAD2, OPTN, OSBP2, OSBPL6, OSTF1, OXR1, P2RX6, PALLD, PALMD, PBX3, PBXIP1, PCDH10, PCDH9, PCDHAC2, PCDHB5, PCMT1, PCSK1N, PDE2A, PDE8B, PDGFA, PDGFB,
PDP1, PDRG1, PDXK, PEPD, PGAP6, PIGT, PIK3IP1, PIK3R1, PINK1, PJA1, PJA2, PLOD1, PLPP3, PLPPR2, PLPPR5, PLS3, PLTP, PLXNB2, POLD4, POMP, PPP2R2C, PQBP1, PRCP, PRDX1, PREB,
PRNP, PROS1, PRPS1, PRR5L, PRRG1, PSAP, PSEN2, PSMB10, PTCHD4, PTGFRN, PTP4A1, PTPMT1, PTPRE, PTTG1IP, QDPR, QSOX1, RAB11FIP5, RAB12, RAB31, RAB32, RAB5A, RAB6B, RBP1, REEP2, REEP5,
RETSAT, RHOC, RIN1, RND3, RNF217, ROMO1, RPS27L, RRAGA, RRM2B, RUFY3, RXRA, SARAF, SAT1, SCAMP2, SCAMP5, SCG2, SCHIP1, SCOC, SDC2, SDF2L1, SDF4, SEL1L, SELENOM, SELENOT, SEMA6A,
SERINC2, SERPINH1, SERTAD1, SESN1, SESN3, SETD7, SEZ6, SFXN5, SH3BGRL3, SHROOM2, SIL1, SIPA1L2, SLC12A4, SLC22A17, SLC25A4, SLC35A2, SLC39A11, SLC52A1, SLC52A2, SLIT2, SMIM29, SMIM5, SNCAIP, SNPH, SNX24,
SORBS1, SORBS2, SPAG7, SPATS2L, SPHK1, SPRED1, SPRN, SPRY2, SPRYD3, SQSTM1, SRP14, SRXN1, STAT1, STIM2, SUMF1, SUSD1, SVOP, SWI5, SYNM, SYPL1, SYT4, TACC1, TAGLN2, TCN2, TENM2,
TENM3, TFG, TFPI2, TFPT, THY1, TIMM8B, TIMP1, TMED1, TMED3, TMED9, TMEM120A, TMEM158, TMEM164, TMEM184B, TMEM65, TMEM8B, TMEM9B, TMSB10, TNFAIP1, TNFRSF1A, TOMM7, TP53INP1, TPPP, TRAF3, TRAF3IP2,
TRH, TRIAP1, TRIB2, TRNP1, TSPAN3, TSPAN7, TTL, TTYH2, TUBB2A, TUBB2B, UBE2V2, UNC5C, UQCC5, UQCR11, UQCRB, UQCRQ, UROD, USP11, USP9X, VAT1, VGF, VIM, VPS4A, VTI1B, WASHC2A,
WASHC2C, WDR1, WSCD1, WWTR1, ZDHHC24, ZKSCAN1, ZNF436, ZNF536
